adenosylhomocysteinase activity
Canis lupus familiaris, Gene Ontology annotations

Catalysis of the reaction: S-adenosyl-L-homocysteine + H2O = adenosine + L-homocysteine.

Identifier: GO:0004013
Parent terms: is a hydrolase activity, acting on carbon-sulfur bonds
Aspect: molecular function
Evidence codes: IBA biological aspect of ancestor; IEA electronic annotation

Genes annotated directly (2):
- A0A8I3NL75: enables, IEA; IBA
- AHCY (adenosylhomocysteinase): enables, IEA; IBA
